Gene list: Nephrocalcinosis
Species: Homo sapiens
Database: Enrichr library Rare Diseases AutoRIF ARCHS4 Predictions
Set type: genes associated with a disease
Resource: https://amp.pharm.mssm.edu/geneshot/

Genes (200):
A1CF, ABCD1, ABCG5, ABCG8, ACAA1, ACOX2, ACSM2B, ACSM5, ACY1, ADH1C, ADH6, AFM, AGFG2, AGT, AGXT, AGXT2, ALB, ALDH4A1, ALDOB, AMBP, ANG, ANGPTL3, ANPEP, APOA5, APOC1,
APOC2, APOC3, APOC4-APOC2, APOH, AQP2, ARG1, ARHGEF10L, ASGR1, ASGR2, ASL, BCL3, BHMT, BHMT2, C1RL, C2, C3, C4A, C4B, C4BPA, C5, C6, C8A, C8B, CCL15-CCL14, CDH16,
CERS2, CES2, CFB, CFI, CIDEB, CLCNKA, CPB2, CREB3L3, CRYL1, CTSA, CTSZ, CXCL16, CYP27A1, CYP2C18, CYP2C8, CYP2C9, CYP2D6, CYP4A11, CYP4F12, CYP4F2, DPYS, EGF, EHHADH, ENTPD5, EPHX1,
EPS8L2, F11, F2, F5, F7, FABP1, FCGRT, FGA, FGB, FGG, FGL1, FLVCR2, FMO5, FTCD, FURIN, G6PC1, GAA, GATM, GCKR, GJB1, GLYAT, GLYCTK, GPT, GRN, H6PD,
HAO1, HAO2, HGD, HGFAC, HNF4A, HNMT, HPD, HPN, HPR, HPX, HSD17B6, IL13RA1, ITIH1, ITIH2, ITIH3, ITIH4, KCNJ1, KHK, KNG1, LAMP1, MAT1A, MBL2, MGAT1, MGAT4B, MLXIPL,
MST1, MST1L, MST1P2, MTTP, NAT2, NAT8, NINJ1, NR1H4, NR1I2, NUCB1, OAF, OGFR, ORM1, ORM2, OTC, PAH, PCK1, PCK2, PLA2G12B, PLG, POR, PROC, PRODH2, RAB17, RBM47,
RBP5, RNF128, RRBP1, SAA4, SDS, SEC16B, SELENOP, SEMA4G, SEPHS2, SERPINA1, SERPINA4, SERPINA5, SERPINA7, SERPINC1, SERPIND1, SERPINF2, SLC12A1, SLC17A1, SLC17A4, SLC22A1, SLC22A7, SLC28A1, SLC2A2, SLC34A1, SLC38A3,
SLC39A14, SLC39A5, SLC5A9, SLCO2B1, SMLR1, SQOR, SRC, TF, TGOLN2, TJP2, TM4SF5, TMBIM1, TMEM127, TMEM176A, TMEM37, TNIP1, TNS3, TST, UGT1A4, UGT1A9, UGT2B10, UGT2B7, UMOD, VNN1, VTN
